Organism: Homo sapiens
Source: TFLink, small- and large-scale evidence

Targets (230):
ZNF12, COG3, MIS18A, GNPDA2, KDM3A, RANBP1, RPL36, ZBTB40, SNX1, SUGP2, H2AC20, EEF1AKMT1, HINT1, CPLANE2, EHMT1, UPF2, ZBTB17, H2BC4, MLST8, ANKRD26, CDK12, EXOC8, RPRD2, HNRNPA1, SLC2A11,
INTS13, H2AC14, RAB18, SDCBP, CDC42EP4, CKLF-CMTM1, GPI, H2AC21, DAGLB, SPPL2B, CATSPERD, RTL10, VPS51, ARMC6, LIPT2, DCPH1, VAPB, FAM222B, SMG5, EMC10, NVL, ZNF106, CD320, EIF3E, PIPOX,
FGFR1OP2, SRSF10, H2BC12, PRKAB2, GLG1, RANBP3, VMAC, PREB, RNF19B, JMJD4, UBE2F, CBX5, BLOC1S4, CDC7, PRKRIP1, CHCHD4, H1-2, SSR3, AP4E1, VDAC3, CEP250, NPRL3, CORO7, CHD1, CCDC7,
HNRNPL, IFNAR1, CGREF1, ASPSCR1, ADGRF3, RFX2, KIF3B, ANGEL1, GARIN5A, H3C1, DNAJA3, PGS1, PRELID2, FXR2, YEATS4, RNF149, VRK3, TMEM43, NAPG, H2AC6, FBRS, ARPC2, RBM17, HINFP, ATP6V0E2,
H2BC18, EID2B, RPL27, DEDD2, H2BC13, HP1BP3, NDEL1, NUP93, INKA2, PHF12, BNIP3, H2BC21, FUT8, LSM7, RAB35, NDUFA8, NBPF1, IQCC, SMARCA4, IRGQ, FAM220A, ANKRD24, TMEM141, H4C1, HEMK2,
SCAF11, TOLLIP, STK32C, POLA2, TMEM250, PRPF40B, SIN3B, SEC61G, GDF5, SNAP23, WDR43, PVR, BOLA1, TRMT2A, UBE2F-SCLY, PSTK, ENTPD6, MRPL45, TSLIG3A, SPRTN, TK2, TUBD1, PAIP2, H2AC4, NAGK,
PRPF31, POU2F1, H2BC5, CHMP7, GTF3A, CKLF, ENDOV, DPF2, TOMM20, PAGR1, MOK, H2BC14, THAP7, SRRM5, RRP1, LONP1, MTCH2, POLD3, CSNK1A1, WWP1, MAN1B1, MRPS14, NDUFA11, KHDRBS1, PHF23,
SAYSD1, CXorf38, MORN5, THOC3, TMEM79, LARS2, SCML1, RPP38, SELENOI, ZNF473, ARHGEF37, PHF8, SIRT6, LRRC27, POLR2M, ZNF576, CISD1, H1-4, H2AC12, CCDC12, TXNL1, AKTIP, RMND1, PDRG1, H2BC11,
NANS, PPP6R1, NCAPD3, SNAP47, ATP5MC3, PABIR1, ZDHHC5, COPS7A, PRELID3B, H2BC17, TIMM13, PITPNB, RTRAF, VPS26B, FAM24B, MCRS1, ZNF248, MRNIP, ZC3H8, CANX, XRCC5, FADD, H2AC11, GNB1L, PAAT,
ZNF875, TFPT, RPS6KB1, UBE2V1, SMAD5

Transcription factor: NPAT (nuclear protein, coactivator of histone transcription)
